GO term: histone H3K27 acetyltransferase activity
Species: Saccharomyces cerevisiae S288C
Database: Gene Ontology annotations
Description: Catalysis of the reaction: acetyl-CoA + histone H3 L-lysine (position 27) = CoA + histone H3 N6-acetyl-L-lysine (position 27).
Identifier: GO:0044017
Synonyms: histone acetylase activity (H3-K27 specific); histone acetyltransferase activity (H3-K27 specific); histone H3-K27 acetyltransferase activity; histone lysine N-acetyltransferase activity (H3-K27 specific)
Parent terms: is a histone H3 acetyltransferase activity
Aspect: molecular function
Evidence codes: IDA direct assay

Genes annotated directly (1):
- RTT109 (H3 histone acetyltransferase RTT109): enables, IDA PMID:31194870
